Gene list: Chylomicron
Species: Homo sapiens
Database: Enrichr library Jensen COMPARTMENTS
Set type: proteins located in a subcellular compartment
Resource: http://compartments.jensenlab.org/

Genes (12):
APOA1 APOA2 APOA4 APOA5 APOB APOC1 APOC2 APOC3 APOE APOH LPL LSR
